Organism: Danio rerio
Source: FishEnrichr library GO Biological Process 2018
Set type: genes annotated to a Gene Ontology biological process

Genes (16):
- calca (calcitonin related polypeptide alpha)
- calcrla (calcitonin receptor like receptor a)
- clcn2c (chloride voltage-gated channel 2c)
- si:cabz01090193
- si:cabz01102082
- slc12a1 (solute carrier family 12 member 1)
- slc12a10
- slc12a2 (solute carrier family 12 member 2)
- slc12a3 (solute carrier family 12 member 3)
- slc12a4 (solute carrier family 12 member 4)
- slc12a5b (solute carrier family 12 member 5b)
- slc12a7a (solute carrier family 12 member 7a)
- slc12a7b (solute carrier family 12 member 7b)
- slc12a8 (solute carrier family 12 member 8)
- slc12a9 (solute carrier family 12 member 9)
- zgc:153039 (zgc:153039)

Set: chloride ion homeostasis (GO:0055064)
